Phenotype: terminal arrest variable
Species: Caenorhabditis elegans
Database: WormBase phenotype annotations
Description: Variations that cause developmental progression to cease at different stages of the lifecycle.
Identifier: WBPhenotype:0000063
Parent terms: is a lethal
Child terms with annotated genes: embryonic terminal arrest variable emb (20)

Genes whose perturbation gives this phenotype (36):
- ama-1 (DNA-directed RNA polymerase II subunit RPB1): (RNAi) WBPaper00049830
- asg-1 (putative ATP synthase subunit g 1, mitochondrial): (RNAi) WBPaper00004811
- atfs-1 (Stress activated transcription factor atfs-1): (RNAi) WBPaper00049830
- atp-1 (ATP synthase subunit alpha, mitochondrial): (RNAi) WBPaper00004811
- C03H5.10 (ncRNA): (RNAi) WBPaper00004811
- C06A1.9 (ncRNA): (RNAi) WBPaper00049830
- cbp-3 (histone acetyltransferase): (RNAi) WBPaper00049830
- cdc-48.1 (Transitional endoplasmic reticulum ATPase homolog 1): (RNAi) WBPaper00049830
- cdc-48.2 (Transitional endoplasmic reticulum ATPase homolog 2): (RNAi) WBPaper00049830
- elt-2 (Transcription factor elt-2): (RNAi) WBPaper00049830
- F25H2.4 (MPN domain-containing protein): (RNAi) WBPaper00004811
- fars-1 (phenylalanine--tRNA ligase): (RNAi) WBPaper00004811
- hmgs-1 (Hydroxymethylglutaryl-CoA synthase): (RNAi) WBPaper00049830
- idha-1 (putative isocitrate dehydrogenase): (RNAi) WBPaper00004811
- K07A12.5 (MBD domain-containing protein;Pre-mRNA-splicing factor SLU7;Pre-mRNA-splicing factor SYF2): (RNAi) WBPaper00004811
- let-70 (Ubiquitin-conjugating enzyme E2 2): (RNAi) WBPaper00049830
- let-92 (Serine/threonine-protein phosphatase 2A catalytic subunit): (RNAi) WBPaper00049830
- ncbp-1 (Nuclear cap-binding protein subunit 1): (RNAi) WBPaper00004811
- nekl-2 (Serine/threonine-protein kinase nekl-2): (RNAi) WBPaper00049830
- npl-4.1 (Nuclear protein localization protein 4 homolog 1): (RNAi) WBPaper00049830
- npl-4.2 (Nuclear protein localization protein 4 homolog 2): (RNAi) WBPaper00049830
- nuo-2 (NADH dehydrogenase): (RNAi) WBPaper00004811
- rab-5 (small monomeric GTPase): (RNAi) WBPaper00049830
- rpl-19 (Large ribosomal subunit protein eL19): (RNAi) WBPaper00004811
- rpl-23A.2 (Large ribosomal subunit protein uL23B): (RNAi) WBPaper00004811
- rps-20 (Small ribosomal subunit protein uS10): (RNAi) WBPaper00004811
- rps-26 (Small ribosomal subunit protein eS26): (RNAi) WBPaper00004811
- rps-7 (Small ribosomal subunit protein eS7): (RNAi) WBPaper00004811
- sma-5 (Mitogen-activated protein kinase sma-5;Protein kinase domain-containing protein): (RNAi) WBPaper00049830
- snap-29 (Soluble NSF attachment protein 29): (allele) WB:WBVar00251006
- sptl-1 (Serine palmitoyltransferase 1): (RNAi) WBPaper00049830
- tin-44 (putative mitochondrial import inner membrane translocase subunit tin-44): (RNAi) WBPaper00004811
- ufd-1 (Ubiquitin fusion degradation protein 1 homolog): (RNAi) WBPaper00049830
- vab-10 (Calponin-homology (CH) domain-containing protein;GAR domain-containing protein;Microtubule-actin cross-linking factor 1;Nesprin-1;Spectrin beta chain): (RNAi) WBPaper00035946
- vha-10 (putative V-type proton ATPase subunit G): (RNAi) WBPaper00004811
- vhp-1 (Tyrosine-protein phosphatase vhp-1;protein-tyrosine-phosphatase): (RNAi) WBPaper00049830

Further genes annotated to more specific terms (4):
- tlf-1 (TATA box-binding protein-like 1)
- stip-1 (Septin and tuftelin-interacting protein 1 homolog;Tuftelin interacting protein N-terminal domain-containing protein)
- cdc-26 (Anaphase-promoting complex subunit CDC26)
- hsp-6 (Heat shock protein hsp-6)
